Curated Gene Ontology annotations of one organism
Evidence codes: EXP inferred from experiment

trichodiene synthase activity (molecular function, GO:0045482)
- TRI5 (Trichodiene synthase): enables, EXP PMID:17678871; enables, EXP PMID:16171386; enables, EXP PMID:3800398

Organism: Fusarium sporotrichioides
